RP11-73M18.9
Homo sapiens, miEAA, NPInter mature

microRNAs (3):
- hsa-miR-138-2-3p
- hsa-miR-296-3p
- hsa-miR-331-3p
